# SMAD5 (SMAD family member 5)

Organism: Homo sapiens
Source: ChEA3 tissue library, pancreas
Content: genes co-expressed with the factor in samples of this tissue

Co-expressed genes (300):
SMAD4, TNKS, ZNF24, CAPN7, FRS2, LEMD3, RPS6KA3, PAFAH1B1, ZNF510, FAM169A, CAMK2D, COPB1, GOLM2, PANK3, DOP1A, ZNF134, USP9X, ZRANB1, KIAA0232, RPRD1A, AFF4, TMEM263, TP53BP1, SNX13, DMXL1,
SPAST, SNX25, CAND1, ARPP19, ATMIN, ZBTB10, ZNF197, BTBD3, SIM1, PPP4R2, USP34, G3BP2, USP38, ZDBF2, RAB3B, ZBTB6, BLTP1, LIG4, PTAR1, EPB41L5, MAP2K4, ZNF516, ELL2, CSNK1G1, GPRASP3,
FBXO38, RANBP2, SPOPL, TNKS2, FHIP2A, KIAA1958, BRAF, UBE2D3, CDS2, RAB33B, ZIK1, UBR3, ARCN1, PRKAR1A, GALNT13, SSR1, RCAN3, ZNF518B, ZNF322, BPNT2, HACD3, MED23, MED13, FNBP1L, ZMYM2,
PJA2, FEM1B, LYSMD3, ZFR, AP1G1, MFAP3, LPGAT1, CSDE1, VPS54, TRIM23, SELENOI, ZZZ3, CCNT1, INPP5F, YTHDF3, MSANTD4, ARFGEF3, TBC1D9, KLHDC10, APPBP2, ZKSCAN2, DHX40, FBXO30, ZNF81, RFX3,
ELMOD2, SAMTOR, EAF1, SLC7A2, ZFYVE9, COG6, MIB1, TMED8, DNAJB14, PRRC1, ATF2, ATXN7L3B, SECISBP2L, WDFY3, PNMA8A, SLC71A1, MAP3K4, FAM135A, IREB2, SKIC3, ZDHHC21, TDRP, ZBTB33, RNF150, IFT70A,
PLPPR1, DYRK2, CXXC4, PTBP3, PCM1, POLR2B, RAD23B, GNS, ATAD1, SEC24A, CDC42, SP3, APC, SEC24D, SNX30, ATF6, UFL1, MAPK6, AGFG1, TRAPPC8, SLC30A9, ZFP28, RP11-382A20.3, RAB11FIP2, PPP1CB,
FNDC3A, SPART, METTL14, SEC22B, CNOT7, FBXO21, LCORL, MTMR7, CACUL1, RELCH, XPR1, SCAF8, SMARCAD1, ZNF627, RAB3GAP2, MARCHF7, NLGN1, IL6ST, KIDINS220, DENND11, SLC25A46, ZBTB41, PEG3, TMTC3, KDM4C,
DENND4C, WNK3, ZNF649, VPS13C, SOCS4, TMEM170B, CIPC, ARHGEF12, RLF, MAP4K3, MAPK4, ECPAS, ATP6V1A, ATG2B, ZDHHC17, HCFC2, ABHD17B, ZNF468, BMPR1A, AKAP11, STX3, NDUFS1, ZNF140, SLC39A9, TTBK2,
TMED7, UBE2W, EPM2AIP1, IBTK, TMEM167A, ANKRD13C, PDE3B, PHF3, MAPK8, PIKFYVE, LIN7C, RLIM, FBXL4, FAM120B, STAM2, LONRF1, SUCO, PPP2R1B, VEZF1, MIER3, KLHL15, TMED2, POLR2M, TMEM178B, ZNF507,
TTC3, USP47, MATR3, UBQLN1, DNAJC27, WDR47, ST18, PTPRT, CSRNP3, ASCC3, PDZD8, RANBP6, NAA30, GABRB3, CDH10, EXOC8, BLTP3B, SMARCA5, KLHL9, UBE4A, GSK3B, RC3H2, RP11-407N17.3, KIF1B, HIPK3,
THAP9, STXBP5L, MKLN1, LRBA, ARHGAP5, LMAN1, ADGRV1, ZNF329, TTC21B, PGM3, MIGA1, MYEF2, TNPO1, EIF4B, SAMD5, UBE3A, APPL2, RAB3GAP1, BIRC6, CPEB4, RAPGEF4, DSCAM, C5orf24, WDR7, TOP2B,
IPMK, PROX1, MYO1B, CLCN3, SLC31A1, FAM8A1, PCDHAC1, GCNT4, ZNF606, ENPP1, TRPC1, CERT1, PCNX1, GRSF1, ZBTB21, UNC119B, PPP4R4, BBS12, ZNF711, RYBP, MSI2, SESN3, ZBED6, CD46, ENPP2
